# GOBP_POSITIVE_REGULATION_OF_RESPONSE_TO_EXTERNAL_STIMULUS

Organism: Homo sapiens
Source: MSigDB 2026.2.Hs, GO biological process

positive regulation of response to external stimulus

Members (678):
NMI, LAMP1, NTRK3, PLA2G2A, MIR17, POLR3C, CEBPB, NOD2, IFI35, AIM2, P2RX7, DHX33, TLR1, GPR4, TREM2, NEAT1, POLR3G, TLR7, NOD1, FAM120A, CX3CR1, IL13, MIR181B1, HERC5, MUL1,
COLEC10, CX3CL1, PLSCR1, RTN4, PTK2B, TRIM11, SIRAL1, TRIL, XCL1, IRAK4, HCK, KLK3, OAS1, KLRC1, VAMP7, GDI1, MAPK1, PSPC1, OTULIN, GPS2, TRIM15, NAPEPLD, IL12B, CREB3L3, S100A14,
CADM1, LY86, S100A8, MIR21, MIR92A1, XRCC6, TNFSF18, RAET1G, NLRC3, KLRD1, SIN3A, ANKRD17, IL18, ZBP1, MYO1F, CXCL8, MAPK8, HMGB1, CASR, LRRC19, PRKCA, PIK3R1, RNF34, PIK3AP1, GSDMD,
MIR4691, PAK2, C5AR1, FCN2, NLRC4, FPR2, MAPK13, RIOK3, LAMP2, NLRP2B, TYROBP, INAVA, RIPOR2, RAC2, CD24, AKT1, NR1H4, PRKD1, TNIP1, MIR19A, CLEC6A, CNTF, AZU1, HLA-G, PDPK1,
DEFB131A, LTF, CLNK, FGF16, OAS3, IL6ST, MIR146A, EP300, IKBKB, MIR520E, CDH13, ZP3, C2CD4B, AP3B1, LBP, LY96, FADD, S100A12, MNDA, CASP6, USF1, CCR2, POLR3F, SERPINE1, GZMK,
TBK1, NLRX1, MMRN2, USP17L2, CLPB, XRCC5, CXCL12, ECSIT, MBL2, SMAD6, SLC15A4, TAC1, PDGFD, TLR10, PGF, MOSPD2, SRC, THBS4, KLRC3, TRADD, IFNB1, CCL15, GBP5, GFI1, RIPK1,
TLR6, DEFB114, RAB7B, ZDHHC5, STK39, MIR126, CCL7, CD47, CYBA, HLA-E, CSF1, IL1A, POLR3D, BTK, PAK1, CCR6, ITCH, RNF115, PTPRS, MAP3K7, CCDC134, BANF1, CSNK1A1, IFIH1, CASP12,
IRGM, NKG7, OASL, IRF5, OSMR, LGALS1, RAB11FIP2, PTGS2, USP18, MATR3, TRIM3, PDGFRB, ZDHHC9, RASGRP1, POLR3B, FCRL3, ADCY7, RNF31, TGFB1, RASGRP4, AP1G1, VTN, RNF125, DDT, TARBP2,
MAPK3, IL2, TRIM25, IL1RAP, SLIT2, TNFSF11, NR1H3, TIFAB, PDGFRA, IRAK3, HSP90AA1, DDX41, PTK2, SASH1, OPTN, MIR221, NOP53, TRIM31, TAFA3, SPI1, SMURF2, NAGK, NLRP12, TNFAIP3, CCL24,
CCL19, AKIRIN1, PLA2G5, BIRC3, RIPK2, MGST2, TLR8, VEGFC, PLSCR2, TLR9, LRCH4, RARRES2, CXCL17, NCKAP1L, TRIM10, PRKD2, IL17F, GNAS, MIR142, SIGLEC16, STX3, VEGFB, STAP1, HAVCR2, MIR140,
KIR2DS2, TRAF2, TXK, PHB1, NPY5R, TRAF3IP3, STAT3, MIR206, NUPR1, TRIM62, RPS6KA3, KAT2A, PHB2, CARD8, SMPDL3A, AGTR1, CTSS, AKIRIN2, PUM1, FGFR1, LDLR, TAX1BP1, TRIM5, UFD1, PPM1F,
CCR1, SEMA5A, DUOX1, LILRA2, FFAR3, EMILIN2, CAMP, SMURF1, OSM, HSPA1B, F3, PIKFYVE, ZDHHC12, ZC3HAV1, NFKBIA, SH2D1B, PAK3, MIR144, ADAM17, TRIM65, OTUD4, GBP2, ALPK1, TIRAP, EDN2,
LACC1, PLAU, LYN, LPAR1, UNC93B1, CXCL10, GBP3, BPIFB1, TLR5, WNT5A, CAMK1D, MARK4, TSPAN6, CD74, MIR708, CXCR3, LILRA5, IL23A, ZNF580, TRAF6, SLC19A1, CGAS, PARP9, IRAK2, CCL26,
PPP2CA, USP29, DSCAM, ADAM10, THBD, NLRP6, IRF2, TREML4, CHUK, ZDHHC3, CCL4, FGF18, LYPLAL1, TSLP, REG3G, KLRC4-KLRK1, EDN1, NRP1, PTPN22, PARP1, DAB2IP, NLRP10, CRTAM, TREX1, PLG,
PRKDC, AIF1, CD1D, YWHAE, IL34, F2, TOMM70, RNF135, KCNK13, PGC, CASP4, USP50, TICAM1, USP15, HSPA8, DHX9, ZDHHC1, EREG, KIR2DL4, BIRC2, CLEC4E, MIR210, CLEC7A, IL17RA, THBS1,
PLA2G3, GPSM3, TNFRSF1A, S100A7, USP27X, HLA-C, SQSTM1, HERC6, PELI2, CREBBP, EGFR, CMKLR1, DAPK2, TMSB4X, SWAP70, IRF3, CEBPA, NAIP, CTTN, CLOCK, DNM1L, MEFV, CREB3, NEK7, HSPB1,
TNIP2, SCIMP, CCR7, SERPINF2, BCL10, CXCL13, EIF2AK2, MIR22, CFP, MASP1, FBXL2, EMILIN1, PTN, SPSB3, BECN1, ITGA2, SEC14L1, PVR, IL1B, SYK, IL15, IKBKE, CCL21, TRIM69, MARCHF5,
MCU, NLRP3, MIR222, PLA2G7, PRMT5, SETD4, NECTIN2, PERP, MIR200C, DHX58, PYCARD, PUM2, EDN3, CACTIN, DHX35, TNF, RNF220, NINJ1, FCN3, SCARF1, HYAL2, PYHIN1, LATS2, IL33, PYDC2,
LGALS2, GNA14, PTPN11, HEXIM1, MAP3K8, PRKCE, RAET1E, NFKBIL1, LRSAM1, AGT, MIR200B, SNCA, APPL1, NPLOC4, CYLD, TASL, SCG2, PDGFB, CCN4, PTGER3, CD274, FFAR2, NFKBIZ, FEM1A, MSTN,
C1QBP, IRAK1, RBM47, SLC46A2, CD160, ARRB2, RIGI, TRIM6, MFHAS1, LATS1, NEDD9, MASP2, DEFB124, IFI16, ACOD1, CD180, IL33R, GPATCH3, UBQLN1, MIR520B, MIF, SMAD3, TIFA, XIAP, GAS6,
ABHD17A, STX4, CD226, RFTN1, COLEC11, SLAMF6, CD4, CCL5, DDX60, MSR1, IRF1, MAPKAPK2, CAMK2N1, KAT5, TRIM32, BMP6, CALR, SMPDL3B, MYD88, P2RY12, LGR4, HDAC6, CCL1, TNFSF4, RBM14,
PDCD4, OXSR1, TTC1, NLRC5, ANO6, SFPQ, P2RX4, PTGER4, LRRK2, RPS19, TLR2, RNF185, TLR4, IL17A, TRIM41, CASP3, TYRO3, TNFRSF11A, KARS1, HTR2A, CCL3, IL16, PLAT, TNIP3, FGF2,
CD36, IL21, PLCG2, SLC15A3, WNK1, VAMP8, IRF7, HSP90B1, RSAD2, TLR3, PIK3C3, VEGFD, BMPR2, STMP1, ZDHHC4, CD300A, KLRC4, PCBP2, RALB, MMP8, MDK, PYDC5, ZDHHC18, TKFC, CSF1R,
IL6R, NONO, FCN1, GRN, RNF170, IPO5, ZNRF4, NCR3, TAB1, SARM1, IL12A, C3AR1, UBE2K, ETS1, KDR, WDFY1, VEGFA, LPL, AARS2, ABCC1, ENPP3, HMGB2, TRIM56, PDE2A, F2RL1,
MAVS, PLD3, DDX3X, OGT, KLRK1, MIR431, FYN, GBP1, S100A9, PARK7, APPL2, CPTP, IFNG, CPT1A, APP, ABHD8, TRAF1, ZCCHC3, CD14, HLA-F, TRPV4, CASP1, RNF39, RELA, IL1R1,
TTBK1, HRG, LGALS9, NR1D1, C2CD4A, LRRC14, PQBP1, PPP6C, LGMN, SMOC2, HSPD1, F7, ZNRF1, CD81, KCNK6, MEGF8, ADAM8, MIR149, KLRC2, MMP12, IL6, NLRP1, GRAMD4, HSPA1A, OR6A2,
MIR20A, LILRA4, CCDC92, SLC15A2, NTF3, RNF144A, CCL2, CD300LF, SNX4, MAP2K6, GPR108, APOH, ERBIN, PJA2, EPG5, ZNFX1, CASP5, PPT1, TRAF3, TICAM2, MET, BRCC3, S1PR1, IFNK, MAPKAPK3,
AURKB, STING1, RAC1

Exact source: GO:0032103
